Organism: Homo sapiens
Source: miEAA, NPInter mature

microRNAs (12):
hsa-miR-143-3p, hsa-miR-33a-3p, hsa-miR-1284, hsa-miR-4266, hsa-miR-516b-3p, hsa-miR-3162-5p, hsa-miR-338-3p, hsa-miR-765, hsa-miR-384, hsa-miR-590-3p, hsa-miR-98-5p, hsa-miR-622

microRNA set: MBL2
